# thyroiditis

Organism: Homo sapiens
Source: Harmonizome dataset GeneRIF Biological Term Annotations
Set type: biological term
Association: gene-biological term associations from literature-supported statements describing functions of genes
Measurement: association by literature curation

Updating to more specific UMLS_CUI from C0029495 to C0040147. (Human Disease Ontology, DOID_7166)

Genes (85):
- ARID5B (AT-rich interaction domain 5B)
- BRAF (B-Raf proto-oncogene, serine/threonine kinase)
- CALCA (calcitonin related polypeptide alpha)
- CASP8 (caspase 8)
- CCL2 (C-C motif chemokine ligand 2)
- CCL5 (C-C motif chemokine ligand 5)
- CD1A (CD1a molecule)
- CD1C (CD1c molecule)
- CD40 (CD40 molecule)
- CD80 (CD80 molecule)
- CDC25B (cell division cycle 25B)
- CGA (glycoprotein hormones, alpha polypeptide)
- COL1A1 (collagen type I alpha 1 chain)
- CTLA4 (cytotoxic T-lymphocyte associated protein 4)
- CXCL10 (C-X-C motif chemokine ligand 10)
- CXCL11 (C-X-C motif chemokine ligand 11)
- CXCL9 (C-X-C motif chemokine ligand 9)
- CYP1A2 (cytochrome P450 family 1 subfamily A member 2)
- CYP27B1 (cytochrome P450 family 27 subfamily B member 1)
- DIO2 (iodothyronine deiodinase 2)
- EDN1 (endothelin 1)
- FAS (Fas cell surface death receptor)
- FASLG (Fas ligand)
- FLT3LG (fms related receptor tyrosine kinase 3 ligand)
- GC (GC vitamin D binding protein)
- HGF (hepatocyte growth factor)
- HLA-A (major histocompatibility complex, class I, A)
- HLA-B (major histocompatibility complex, class I, B)
- HLA-DQB1 (major histocompatibility complex, class II, DQ beta 1)
- HLA-DRB1 (major histocompatibility complex, class II, DR beta 1)
- HLA-DRB4 (major histocompatibility complex, class II, DR beta 4)
- HRAS (HRas proto-oncogene, GTPase)
- ICAM1 (intercellular adhesion molecule 1)
- ICOS (inducible T cell costimulator)
- IFIH1 (interferon induced with helicase C domain 1)
- IFNG (interferon gamma)
- IL18 (interleukin 18)
- IL1B (interleukin 1 beta)
- IL1R1 (interleukin 1 receptor type 1)
- IL22 (interleukin 22)
- IL6 (interleukin 6)
- IL6R (interleukin 6 receptor)
- INS (insulin)
- KRAS (KRas proto-oncogene, GTPase)
- KRT19 (keratin 19)
- LEP (leptin)
- MBL2 (mannose binding lectin 2)
- MET (MET proto-oncogene, receptor tyrosine kinase)
- MIR155 (microRNA 155)
- MIR22 (microRNA 22)
- MIR375 (microRNA 375)
- MIR451A (microRNA 451a)
- MX1 (MX dynamin like GTPase 1)
- NCOA4 (nuclear receptor coactivator 4)
- NEWENTRY
- NFKB1 (nuclear factor kappa B subunit 1)
- NKX2-1 (NK2 homeobox 1)
- NOS3 (nitric oxide synthase 3)
- NRAS (NRAS proto-oncogene, GTPase)
- OGG1 (8-oxoguanine DNA glycosylase)
- PDGFC (platelet derived growth factor C)
- PRKCE (protein kinase C epsilon)
- PTCH1 (patched 1)
- PTGS2 (prostaglandin-endoperoxide synthase 2)
- PTPN22 (protein tyrosine phosphatase non-receptor type 22)
- PTPRC (protein tyrosine phosphatase receptor type C)
- RET (ret proto-oncogene)
- RHO (rhodopsin)
- SELENOS (selenoprotein S)
- SLC26A4 (solute carrier family 26 member 4)
- SLC30A8 (solute carrier family 30 member 8)
- SPP1 (secreted phosphoprotein 1)
- STAT3 (signal transducer and activator of transcription 3)
- TG (thyroglobulin)
- TGFB1 (transforming growth factor beta 1)
- THRB (thyroid hormone receptor beta)
- TNF (tumor necrosis factor)
- TNFRSF11B (TNF receptor superfamily member 11b)
- TNFRSF8 (TNF receptor superfamily member 8)
- TNFSF8 (TNF superfamily member 8)
- TPO (thyroid peroxidase)
- TSHB (thyroid stimulating hormone subunit beta)
- TSHR (thyroid stimulating hormone receptor)
- VDR (vitamin D receptor)
- VEGFA (vascular endothelial growth factor A)
